# FOXD2 (forkhead box D2)

Organism: Homo sapiens
Source: ChEA3 tissue library, cervix
Content: genes co-expressed with the factor in samples of this tissue

Co-expressed genes (300):
RP11-211G3.2, DENND6B, RP11-309L24.4, TIRAP, CR848007.2, PSPC1P1, CA7, RP11-507K12.1, UBE2L5, RP13-512J5.1, LMNTD2, RBKS, BPI, ZBTB46, LRRC7, LRRC74BNL, SLC22A31, FAM182B, TSPAN33, PRPH, MATN1, RP11-195F19.5, NOL12, ABHD16A, NPIPA8,
MBLAC1, CD99P1, NUP210P3, NRG2, CAVIN2, CDK3, RP11-23J18.1, HOXA6, SRD5A3, RP11-274B21.13, RP11-755J8.1, KCNJ4, CTD-2575K13.6, ERICH3, SMIM35, ENHO, ADRB3, RP11-344E13.1, SMIM31, HSD11B2, SULT1A3, GLUD1P3, CSPG4P10, DNAJB13, HCG27,
C20orf204, RP11-574K11.31, TRGV4, RP11-55J15.2, IMPA1P1, AC097374.2, HMGB1P21, CYP4F22, TRPV2, ACYP2, RP4-777O23.3, RP11-295P9.13, RAB6C-AS1, IL36RN, PYY2, AP000347.4, EEF1DP2, CSPG4P13, BMS1P3, RP11-727A23.1, PPP2R2D, UPK1A, RGS5, SPECC1L-ADORA2A, KCNK4,
SVIL2P, ZBTB45, RP11-795F19.5, NRN1L, RP11-77K12.5, NUDT14, RFX4, RP11-763B22.3, AGAP13P, FAM238B, UBXN8, KCNIP2, ASRGL1, KRTAP5-2, RP11-467J12.4, FOXD3, CHRM1, CFAP410, LA16C-60H5.7, TCL1B, BMS1P7, ANTXRL, SLC7A4, CH17-13I23.3, RP11-848G14.2,
SSPOP, CCM2L, RP3-465N24.5, FBXL22, WASHC2EP, ZP3RP, BMP8A, GRIP2, RIOX1, TBC1D26, LA16C-306E5.2, BTNL10P, RHOXF1P1, CIDEC, OR8T1P, C1QTNF9B, BRWD1P2, RP11-403P17.5, ERICH6, FPGT-TNNI3K, BRD3OS, GOLGA2P11, RP1-302G2.5, ST3GAL1P1, EDN3,
RP11-1305N21.3, RPS21P4, STAB2, SEPTIN7P6, E2F4, RPTN, RP11-551L14.8, BCRP2, RP11-81A22.5, RP11-123K3.4, DRC11L, MIPEPP3, CFAP99, RP11-96L14.8, RP11-343C2.9, ANKRD20A5P, RP1-274L7.4, CAPN3, TPTE2P5, TMEM191B, GPR146, LBX2, CSPG4, FAM86FP, PFN1P6,
NUPR2, SMPDL3B, CDRT15, RP11-506K19.1, CTD-2207L17.1, RP11-335G20.7, BTG1P1, CRHBP, VPS11, FAM86HP, PRAC2, RP11-1223D19.1, AC244489.1, RP11-322E11.6, HMGB1P35, NKX6-2, FMO2, RP11-146E13.5, TREH, ALX3, IGHE, CALCB, IFITM4P, UGT2B17, RP11-690I21.3,
RP11-434D12.1, SEPTIN14P19, ITLN2, SPDYE12, RP13-726E6.2, RP11-343C2.7, GRIFIN, TMEM102, CHST4, AC213203.1, SRD5A2, HOXB2, YWHAEP7, ANKRD36BP1, FAM25G, MYBPC1, RP11-686G8.1, AC027682.1, ESRRAP2, AC005779.2, C1QTNF3-AMACR, FAM86B2, TNNI3K, C3orf85, RP11-74M13.5,
BP-2171C21.2, ANKFN1, TSTD3P, ENDOU, NINJ2, ENPP7P2, CCDC180, AP002884.2, RP11-141C7.5, CFAP47, PFN1P3, AC131097.4, TAS2R12P, NRXN1, ZNF512, SIGLEC17P, OR5BK1P, TPBGL, RPL13P6, FOXS1, CYP4F24P, RP4-809F18.1, MS4A15, SLC35F4, RP11-23J9.7,
FAM90A2P, CR392000.1, SCGB2A2, AC090774.2, NOS2, RP11-986G18.3, FEZF2, AC144568.4, FAM238A, RP11-478C6.2, HCG22, PARP4P3, RP11-6B6.3, SPDYE15, C16orf46, CEACAM20, CCL27, SPDYE18, TDH, XXBAC-BPG181B23.6, FXYD2, TSSK2, SULT1A2, ANKRD20A17P, RP11-231C14.6,
RP11-141C7.2, THAP3, PNOC, KCNJ10, PFN1P4, RRN3P2, RAB44, AC007228.8, KRTDAP, MUC3A, OR5BT1P, RP11-206L10.8, VSTM2A, RPL13, RNF186, CALML3, TRGV1, RP11-613H2.1, OGFOD2, AC130709.1, DSG1, PFN1P10, LRCOL1, VWFP1, CRNN,
ZNF705EP, RP11-1036E20.7, SMIM10L2A, STRIP1, CD101, RP11-369J21.13, CCDC196, RP13-33H18.1, TEX12, NUS1P2, SMURF2P1, ISL1, AC007283.4, RP11-508N22.9, TP53TG3D, LDC1P, RP11-15B24.5, LINC02572, PDE4DIPP4, SIGLEC6, PGAM2, PAX9, ZNRF1, CADM3, TMEM61
